microRNA set: GGGGGAG
Species: Gallus gallus
Database: miEAA, miRBase Seed family mature

microRNAs (1):
gga-miR-1773-5p
